GO term: detoxification
Species: Homo sapiens
Database: Gene Ontology annotations
Description: Any process that reduces or removes the toxicity of a toxic substance. These may include transport of the toxic substance away from sensitive areas and to compartments or complexes whose purpose is sequestration of the toxic substance.
Identifier: GO:0098754
Parent terms: is a biological_process; part of response to toxic substance
Child terms with annotated genes: toxin catabolic process (8); detoxification of nitrogen compound (6); detoxification of inorganic compound (26); detoxification of arsenic-containing substance (1); cellular detoxification (115); xenobiotic detoxification by transmembrane export across the plasma membrane (13)
Aspect: biological process
Evidence codes: IDA direct assay; IEA electronic annotation; ISS sequence or structural similarity

Genes annotated directly (6):
- UGT2B10 (UDP glucuronosyltransferase family 2 member B10): involved in, IDA PMID:17576790; IDA PMID:18238858; IDA PMID:28803208
- AADAC (arylacetamide deacetylase): involved in, IDA PMID:27422753
- ABCG2 (ATP binding cassette subfamily G member 2 (JR blood group)): involved in, IEA
- PCSK1N (proprotein convertase subtilisin/kexin type 1 inhibitor): involved in, IEA; ISS
- UGT1A4 (UDP glucuronosyltransferase family 1 member A4): involved in, IDA PMID:17576790; IDA PMID:18238858; IDA PMID:28803208
- CES2 (carboxylesterase 2): involved in, IDA PMID:9169443

Further genes annotated to more specific terms (150):
ALDH1A1, SLC30A10, ABCC5, MUC2, PTGS2, GSTA1, PTGS1, AQP9, CCS, SESN2, RDH12, TXNRD2, PRDX4, PRDX5, NQO1, TPO, SUCLG1, SOD3, GSTA5, SELENOF, GPX8, AQP8, GPX7, CAT, MGST3,
PXDN, MAPDA, RDH11, ATP7A, IPCEF1, SLC47A1, GSTM1, MGST2, GSTP1, AKR1A1, GSTM3, NOS3, MT1L, PRDX2, MGST1, OSCP1, ABCB6, AMBP, AIFM2, TST, SLC11A1, MT1M, MPO, TXNRD3, AKR7A2,
APOA4, PGP, SRXN1, MTARC2, ESD, GSTO1, SLC17A3, GATD1, MB, TXNDC2, SLC15A2, MT4, MT2A, CLIC2, PARK7, AUH, GSTA2, ATP7B, ABCB1, MT1X, PRDX1, PNKD, ALDH3A1, UGT1A7, ALOX5AP,
NFE2L2, ADH4, PRXL2A, DUOX2, GPX6, GSTO2, MT1F, RAB40B, CLYBL, AKR7A3, ADH5, LTC4S, SELENOS, LANCL1, UBIAD1, SLC22A2, AKR7L, SELENOT, MT3, SOD2, GPX4, ALDH2, MT1E, RALBP1, LPO,
SLC47A2, ADK, SLC39A8, GPX1, PXDNL, MTARC1, SLC30A1, ABCG1, GPX5, CYGB, CLIC1, PDZK1, APOM, RAB29, GPX2, TXNRD1, ALB, MT1DP, EPX, GSTZ1, HBA1, MT1HL1, GSTM2, SESN1, GPX3,
FABP1, AKR1B10, GSTT1, GSR, TXN, MT1H, SUCLA2, CP, SLC67A1, GSTK1, PRKCE, HBB, TP53INP1, PRDX3, HAGH, APOE, MT1B, MT1G, SOD1, UGT1A10, SLC29A4, MT1A, NXN, PTGES, PRDX6
